Gene list: PMC7817781-Table 2.XLSX-UP-GENE
Species: Homo sapiens
Database: Enrichr library Rummagene signatures
Study: PMC7817781
Set type: gene sets mined from supplementary tables of open-access papers
Resource: https://rummagene.com/

Labelled up (1988):
COMMD4 TEX10 THUMPD1 KATNB1 DDX3X DAB2 GM2A SEPTIN9 UBE2Z CPSF4 GCFC2 BBLN FN3KRP ZMPSTE24 IDH3A NCAPH2 WDR73 ELF2 PPAN HSP90AB1 RING1 YIPF4 IGHMBP2 CDCA3 TUSC2
WDR62 JUP HOXC5 WRNIP1 GLE1 CEBPD VPS53 UVRAG UBAC1 UBE4B ABI2 GRN SMN1 COQ3 C2CD3 GINS3 PPAN-P2RY11 TMEM160 PTTG1IP RTN3 PCF11 VAV2 RANGRF SENP1 EEF1G
SSNA1 CSTF3 MPP3 G3BP2 MRPL15 NAGK MARS2 NQO2 CD40 SF3A2 DPY19L3 TRIAP1 PTDSS2 GPATCH4 EIF3I ARMCX1 JADE2 TPX2 CBX1 KIF1B PLD6 VPS37C MICOS13 FKBP1C MTG1
KIFC1 PAK2 UQCRC2 HCFC2 ENC1 TRRAP CHM NECTIN2 GNL3 ERCC6 ADAT3 TAGLN2 ZWINT CDC42 DCLRE1C MIF CMC1 TMEM237 TAF7 APBB2 DHX16 BANP EIF4G1 UBR5 SH3BP5L
DDX31 MNAT1 NOPCHAP1 DENR DDX27 FAM234B POC1A MKRN2 JPT1 ARFGAP3 BAX PUS7L BLOC1S5 DDAH2 NPM1 TNFRSF12A NCOR1 HAT1 FASTKD5 SON RPL7 C2CD2 NDUFB6 AKAP8L GRSF1
PIAS4 PPP1R8 TOP3A SMARCAL1 METTL1 GSDMD MORF4L2 ZNF217 SCLY PSME3IP1 MAP3K20 NCOA6 HAUS5 MED13 SLC39A8 BLM EHMT1 COPRS SLC35E1 MOGS PTX3 UQCRB MED27 MSL1 KAT7
MPHOSPH10 MFAP3 XAB2 FBXL12 APTX SPOUT1 ALKBH3 DERL2 H2BC13 AIF1L EXOSC8 EVPL TOM1L2 CAPN15 GATD1 APOBEC3B PPHLN1 GOLM2 TAP1 MOSPD1 ECSIT CC2D1A NUP153 EXOSC10 FBL
ARHGEF28 NOP9 RPL12 ROBO1 STRIP2 NEK4 SAMHD1 GNB2 ALDH18A1 ABL1 LIN9 PIAS1 AKR7L DNTTIP1 HRAS DHX40 MRPL51 CNOT11 ZC3HAV1L ZNF511 MPLKIP RAMAC SMARCC2 EHBP1 RNPC3
G0S2 KDM2B DNTTIP2 HDDC3 FAM76A UBL7 ZNF106 PABPC4 FOLR2 MLH1 WRAP53 NUP35 RPS28 KMT2A ZNF865 PFDN2 UBR7 PFDN6 ACAA1 ZNF609 EPN2 MRFAP1 ZKSCAN1 MRPS11 SRGN
DHX38 ARPP19 ANKRD40 AK1 CHMP5 SMG1 ASXL2 TENM3 RER1 PDCD11 GCSH PEX5 FDX2 PIK3CG USP10 TUBA4A LAMB3 MRPL17 RNF40 STX12 SLC38A9 AFG3L2 PRPF31 LEMD3 BICRA
ABHD6 SMN2 RPUSD3 MRPL40 PALLD KIF22 ACADSB FUBP1 TDG NAV2 ATP6V1G1 RPL10A SLTM RABGAP1L EPS15 CETN3 NFS1 RNASEH2A PTPRS CNIH4 RP9 PYCR2 HINT2 WDR76 GFUS
MRPL14 UPF2 RRP8 PPP2R5A PKD2 ST7 EXOSC9 CPNE8 TGS1 DDX39A FH DEF6 TUBA1A TRUB1 CDV3 MYLK DNMT1 ECM1 UBA52 GYG1 QSOX1 EIF3D REXO4 LEO1 CBX6
SLC35F6 TUBG1 DLG5 STXBP2 WDR70 USP19 PSMB6 HMMR PSMC6 CTDP1 GTF3C6 RBM15B RRS1 TOMM6 EAF1 HSPA2 ZBTB40 L3HYPDH RPS29 PPFIA1 AHCTF1 FAM204A PRCC TIMM8A RMI2
NRAS PXK ANAPC1 SLC26A2 LRSAM1 RPS8 RPL37 RHOT2 CDC42EP3 ARHGEF7 TTC4 SRSF3 ETNK2 IKBKG PRMT7 PROSER2 USP25 ZC3H11A HSPA4L SASS6 CRIPT APOBEC3G SFMBT1 EMG1 RPL22
TINF2 EAPP RAMACL ATP2A2 NR2C1 ZFR BORCS6 TOR1AIP1 ZMYND19 RPL15 CFAP97 MCM4 NTPCR PAPOLG INO80 RUNX1 NOP2 RASSF2 RPS17 N4BP1 TECPR2 CCS NTAQ1 NCAPH EPB41L5
PRKAR1B TMEM50A UBE2V2 NFIL3 HADHB CHID1 TREX1 DDHD2 LRCH4 PELP1 ACSS1 CDYL TMEM192 BRD7 ZNHIT3 SNX16 CLIC1 ERCC6L TADA3 QSOX2 DDX51 PCBP1 BAG1 ARHGEF18 STXBP6
OSBPL8 CCDC71L FYTTD1 MRFAP1L1 BCKDK ZFAND3 RAB11B ZC3H14 GEMIN7 PBK BCL2L2 MAN2C1 ODF2 HIF1A TUBB SZRD1 CYP51A1 SKP2 WDR46 GALNT10 CENPN ADSL KIFAP3 LRRFIP2 GTF2F2
RPL18A ANKLE2 MBD2 MTRF1L PRPF6 LSM14B MRPL24 MANEA ADNP EXOSC5 MRM3 SCRN3 RRP36 NOP10 NOS1AP CBX2 ZNF787 RPL31 EP300 SH3BGRL3 CHCHD3 ARID1B BLOC1S1 PAK1IP1 TIMM10B
DHRS4L1 FBXO5 NFKBIE CUTC RPS13 FOLR3 MCM7 KATNAL1 ALKBH6 SHARPIN RBFOX2 EIF3H GATB CXXC1 RNPS1 BPTF MEAF6 DTWD2 NSD3 BYSL FAM20B PHF23 XRCC1 TMEM200B UPF3A
CENPF RGS10 PKP4 APOBEC3F RPP38 GNPNAT1 COBLL1 ZNFX1 CDC37L1 SEC62 SRGAP1 ZNF207 SEMA4C CNTROB PUM1 ACP1 GTF3C1 CLCA1 SEC61B TAF1C PDP1 CDCA7 CMTM3 KPNA4 CIAO2B
MED19 MAGEE1 SLC9A6 TUT7 LIN7C ABL2 TRAF2 SPDL1 ERAL1 TMCO1 CHCHD10 ATP6V1E1 SUGP2 APBA3 THNSL1 IRS1 KLC1 TRIM25 MRPS34 SNRPG PPP1R10 ABT1 OGT PKP3 SIX4
FDXR PYURF CDCA7L EGLN1 HNRNPM CYLD RMP64 KIAA0586 NSUN6 PKN2 MPP2 NDUFB11 RPL7L1 FAM8A1 SP4 FAM241B ECHS1 CCDC32 MAP2K3 SLAIN2 MT2A DHODH TMEM126A ADAR SAFB2
GMEB2 MTSS2 RSL24D1 FAM193B POLD1 L1CAM LY6K TCHP KPNA3 RAC2 KNOP1 TCF12 RPEL1 RIOX1 EIF3CL GGNBP2 NPM3 RYBP POMGNT1 GPSM3 SS18L1 UROD S100A4 GNL2 RPL27A
KRAS AKAP11 CARS1 RIDA ALKBH5 SFXN4 DHX57 CRYZ ST13 ADAT1 PISD ZC3H11B CCT2 PPP1CA RNF5 SHKBP1 TCEANC2 CDC25C SLC7A2 RPS7 LCORL MELK ACD MECOM TDRKH
SMG5 MRTO4 RAB30 PPIA PPP1CC PLCD3 CACTIN MPHOSPH6 UFD1 DGCR8 NEU1 YTHDC1 RPS23 MCL1 HNRNPDL POLB DNA2 SUN1 ZYG11B RPS6 CENPI RAB9A SMG6 SERF2 MYO5C
GNS NCOR2 STX4 G3BP1 PSMA6 NME7 DCAF13 HJURP TAF13 PDHA1 RNF123 PDHB PFDN4 ACBD3 TMA16 CDCA2 PLOD3 RBM7 FKBP1A PTCD2 TRIM26 RASSF7 MTHFSD TOR4A CCDC154
COLGALT1 ATXN7L3B GPATCH2L MBD3 MEPCE RBM45 GPC1 POGK MISP RRP1 SLC39A10 RRP12 MPP4 SPRED1 ENTPD5 ISY1 NUP88 MLLT11 EPB41L3 MACROH2A1 WDFY2 ATP5F1B AKAP13 THG1L SRRM2
OSBPL5 AP5Z1 ZMYM2 PRPS2 TPM4 AHNAK2 BAZ1B DHRS4L2 CLPP RPLP1 SSR3 SNU13 CKAP2 KCTD5 CRIM1 PIGA PML SMARCD2 PRRC2A DST LPIN2 NUSAP1 ARHGAP11A RRP1B SORD
ENSA KIAA1217 EXOG REXO1 COPS3 MAPK1IP1L RPL32 PBX3 HSPB1 ADM COX6B1 CCDC86 TONSL CASZ1 NOL7 RBM27 NCLN NT5C3A IFT27 LSM5 KANK2 RELA ACAD8 AARS2 SAE1
SEC24A PLEKHA5 NDUFAF5 DDX52 H1-2 C1QBP SH2D5 SART1 ZFPL1 CCT4 RBPJ RPL36A TERF2IP BCR NUFIP1 TTLL12 EIF3E DDX39B DNAJA1 KIF21A RPL14 ACTG1 ARMCX5-GPRASP2 CDK12 TXNDC5
PRELID3B MDH2 ARL15 AMIGO2 TBCC ZBTB11 CNKSR3 COQ7 ZFP91 MED8 PIP5K1A POLM MRPL18 RAB8B MED1 CDC45 C2CD5 ERCC5 ATG9A GPRASP2 MTFR1 PDXDC1 TCOF1 ATP6AP1 H2BC5
EMC4 TMUB2 RFC1 RPL3L SRSF6 MTHFD1 APAF1 RPL9 RPL3 EPC2 MAVS MTG2 TSC1 STX16 HSPD1 GAS2L1 CCDC22 UQCC6 VANGL1 ARHGAP31 SMIM29 HINT3 CBX5 PPP2R2D RPL34
SNRNP40 TCF25 TAF5 GMPS SECISBP2L RANGAP1 CCNL1 BCL10 SIL1 CDIP1 RAC1 HAUS1 SPATA2 GTF2F1 SSBP1 NSUN4 TBC1D5 NIP7 TXNDC9 SLC35E2A PHF19 TEAD3 CCT6A USP4 OS9
AKR7A3 FOXK2 KCNAB2 AP3M2 TERF1 RPL5 DCTN6 RNASEH2C MEAK7 BOP1 COX19 TFE3 SMARCA2 H2BC11 ASPSCR1 CHMP2B NBN RAE1 GRWD1 BTF3 RCHY1 HMG20A PPT2 USP16 FRS2
SYNE1 CHST14 PDXDC2P PTBP1 NUDT21 VIPAS39 DNAJB14 TMEM209 ECD SAP130 DNAJC1 SEPHS2 STIM2 RCE1 SRPK2 ABCG2 DAZAP2 ATG3 MYO1G DCAF15 RPF2 MIS18BP1 AJUBA PITHD1 URB1
CPSF2 OTUD4 NSD1 SRFBP1 MTOR KPNA2 UBAP2 USF3 STK11IP ZCRB1 CCDC117 SPINT2 RACGAP1 DAZAP1 PTPRQ PSPC1 FKBP4 DRC4 BCORL1 UBQLN1 SPPL2A TRMT1 FHL1 CSTF2 BAK1
MED16 NONO KSR1 CHD1 TRIP6 HCCS GTF2H3 HSPA13 TSC22D2 RPL29 RPL37AP8 AK6 NOA1 OTUD6B STXBP5 HEATR5A PTPN2 PRR3 TGFB1I1 TXNRD1 CD180 YAP1 GAS2L3 COX11 HDGFL2
FBRSL1 RAD21 RPL19 RFX1 ATG5 TYSND1 GNL3L RPL39 WBP11 EIF4ENIF1 MAN1A1 ATAD3C SNX1 DDA1 ATXN3 IDH3B AMPD2 MYH11 GTF2H1 RPS6KA4 CETN2 RPP25L ATG14 L3MBTL2 SNX12
PMPCA TRIM41 RPL17 TEX30 ZCCHC4 GSPT2 TRMT2A PET117 RPL28 LMNB1 LSM12 KANSL3 SNRPD3 FBH1 MTX2 SNRPA1 NDC1 DDX41 APPL1 DHX34 RCC1L GTPBP4 MRPL35 RNF13 MTERF1
TSR1 E2F6 EMC6 BAG2 LRRC14 MRPL47 HSPA9 HSPE1 UQCRC1 PHRF1 PIP4K2A TICRR GALK1 PSRC1 TOPBP1 TRPV1 TFCP2 SIPA1L3 NRF1 ZYX MAT2A TKT SF3A1 THOC3 CHTOP
LYRM7 YARS2 R3HCC1 ARL6IP4 SLC30A9 PVR PPP3CB AGMAT MCM5 SETD1A SLC25A22 SGSH POP7 KDM3B HNRNPL PHF2 PAICS ATF7 HNRNPH3 NEIL3 ZNRD2 AKR7A2 MTPAP CCP110 TBC1D2
UBALD1 CUL7 KIF2C JRK CNBP FHOD1 PHLDA1 WASF2 BMS1 EXOSC4 ALG1 PHC3 ANO2 DDX46 ZDHHC6 CHML RPL4 CENPU TNRC6C POM121C EIF2B5 PPP2R3C MRPL58 IMPACT NFRKB
SUV39H1 FKBP8 WDHD1 METTL16 CLIC4 NUDT19 ANKRD11 RPL21 SNX18 U2AF2 DNLZ AQR PI4KB FAM32A MICAL1 BPNT2 PARN POLR1B RBM19 FNBP1L DDI2 RPS21 U2AF1 DSG2 MCAT
PFAS DNAAF2 H1-4 SCFD1 HSPH1 CASP9 DDX19A MZT2A ANKRD50 ELFN1 MRPS18A COL4A5 SNRNP27 ZGPAT SURF2 CUTA HERC2 SETD2 ACBD6 NOP56 PHF20L1 POLE EXOSC2 DBR1 GPR180
EMC2 PSMG2 SNX3 LRRC47 NOP53 PKNOX1 KGD4 RPS14 MYCBP2 RPL23A SFSWAP CRTC2 METTL26 DUSP11 SF3B1 RIN1 RAB11FIP5 CCDC91 SF1 GPRIN1 POLR1E PPIE ENY2 ALG1L2 ABCF3
B4GAT1 CLN6 COMMD2 MORC3 MRPS18C DNAJA2 TDP2 PSMA5 BRPF3 ZNF76 FAM120B SIK3 KCMF1 KIFC3 ACVR1 PCNA CLPB MRPL52 NOP14 CHCHD4 BCAR3 POC1B-GALNT4 ZNF281 DHRSX STRIP1
SNRNP48 RPL26L1 SPATS2 CSTF2T TMEM127 MTHFS SEPTIN6 KIF20B FRMD4A HMGCR CFAP36 FAM177A1 PFDN1 NOL3 SPAG5 CELF2 ATAD3A GID8 CAMKK2 STAT5B CDC42EP1 PITRM1 USP28 ERMP1 PSD3
PPIL1 HSPB8 RBM4 ELMOD2 TIE1 RPL36AL CCDC85C SLC5A6 MTFR1L NDUFS8 DYM LIMS1 COG6 SMAP2 LRRC59 INA EEIG2 TIMM17A SH3GLB1 LXN GOLGA5 ZRANB2 COG8 EDC4 MTCL1
TCTN3 EZH2 ZSWIM6 SUPT4H1 CLIP4 RPL6 ATG2A XPA SYNGR2 ESS2 ACOX3 PTPRK EEF1A2 CCDC186 GLMP CCN2 POP4 E2F8 RNF167 HUS1 KDM5A DOHH DYNC1LI2 PWWP2A SP110
SVIL RPL23 TTC5 GPC4 FAT4 WDR83 RBM22 ZNF706 MED12 MED18 NCAPG MCRIP2 SGPP1 MMGT1 NOL9 TUT1 PDLIM2 CD2BP2 PSMA1 ACIN1 MDC1 RPL18 STX7 POLR2E FBRS
NDUFAF8 SARS2 CCDC137 ARPC5L WASHC3 POLR1A MAFG NUS1 SEMA7A RPL24 LIMD1 PTPRM TRMT61A MTCL2 RTCB SNAP29 GNAI1 UNC119B PPRC1 DIPK2A IL13RA2 BLVRB YEATS4 AIMP2 AURKB
GLS CWC27 AREG ACSF2 DCAF7 TMEM214 DENND4C TPRKB RGMB MEF2D PHPT1 SRSF7 NANS CLK2 PARG SEPHS1 SYVN1 UTP18 PABPN1 MRPL33 SNAPIN HSPA14 PIN4 FOXRED1 PELO
DERPC TARDBP NOSIP FABP4 SNIP1 NHSL3 PIMREG PCNP GTF2A1 NUP58 TK1 PRKAA1 RPL11 ASB7 VRK2 AK2 MTMR2 TGFBR3 BAD ETFDH POLR3A ISOC2 PA2G4 PANK2 MEN1
SPAG1 SFXN3 NCDN PTOV1 WDR33 LRR1 SPATS2L POLDIP3 SORBS3 MAZ WIPF1 MGA EIF4EBP1 PPA2 TACO1 DROSHA PTBP3 PABPC4L PHF8 MAD2L1BP FCHSD1 SPICE1 RPS19BP1 SCFD2 RFC4
APC CTSZ VPS16 GNL1 SUGT1 CD151 DUSP12 FIP1L1 RAVER1 ATP8B1 ZNF644 CADM4 PDF MYG1 TMEM126B GGA3 ZNF428 TOR1A HARS2 ISY1-RAB43 ZNF592 RABIF UNC119 SCAF1 GAMT
SPG11 MCMBP POLE3 ZNF622 ATAD3B DHX33 KIF2A RBM3 GALNT4 SLU7 R3HDM4 FAU UTP23 MET YTHDC2 NAXE NKRF CD59 CLUH UIMC1 NCAPD3 MAN1A2 GOLGA1 TUBB6 E4F1
CMPK1 COQ8A PPT1 ATG7 PCTP ELP3 CENPC DCTN2 INO80C PFN2 VBP1 PSMC3IP TKFC ZNF830 HYCC1 TOMM70 PHF3 SNRPGP15 PLXND1 RAF1 PNPLA6 ZFTRAF1 PGP MYO10 SLC25A19
TNS1 STRN3 EPS8L2 H2BC26 P3H2 BIRC5 ESD CARM1 MTMR4 PIN1 RELCH MLLT10 ERBIN NSUN5P2 CDC42EP2 RABEPK MRPS22 TCF19 TBL3 LSM3 SMG9 EPDR1 SPRY4 UQCRFS1P1 MPDU1
PRKRA CCNT1 CAPN5 UNC13D ATP13A3 TACC3 PREB TFAP4 TRIR HSP90AB3P LEMD2 JADE1 MAP3K4 KLHL25 CDC73 AKAP8 SNX33 TSEN2 SRP19 SURF6 CCDC93 NCK2 MTBP GATAD2A TMEM258
TMEM9 NAA15 ERCC1 RBM42 PRPF18 PUF60 SNRPE POM121 RPS11 SRSF4 TBC1D4 CKAP2L SLC33A1 ZNHIT1 TYMS CGGBP1 PAPSS2 HPS6 CIRBP RPS20 PGLS CYRIB PTMS SF3A3 ZMAT2
CAPZA1 CDKAL1 PCM1 RFC3 KIF7 HSP90AA1 WAPL LRIF1 LPCAT4 DDHD1 AAMP UQCR10 DHRS4 POLR2F POM121B ATN1 NSMCE3 CCDC71 WDSUB1 MIPEP H1-10 ZNF326 RELL1 MAOA DTL
EIF3C DCAF11 NTN1 COMMD6 MRPL2 SFXN1 DDX54 RANBP1 CHMP1A EPB41L2 RPE ANKRD26 EMC8 STRN4 SAP30BP CDCA4 UTP3 OSBPL11 KDM1B CSNK1D PCK2 CBX3 PLXNA2 IFFO2 MRPL45
POP5 LAPTM5 NUBP2 TNRC6A HSP90AA4P VAT1 FLII TRIP4 PIK3R1 STAU1 LDHB SNW1 MT1X FLOT1 PNPO MBTPS2 CHTF8 CDR2 SLC25A37 CTR9 UBE2G2 RNF114 PHGDH MTMR12 VCP
RLIM DDX20 MRPS5 ELOF1 MRPS21 UNK ST13P5 MVD INTS14 GEMIN2 RAC3 SMC5 RPS2 ATL2 EEF1E1 TWSG1 SUDS3 SMTN WTAP MED9 VAMP2 SCD NUTF2 GNB1L RCC1
CHMP1B DCP2 GSS THBD SCML2 CEP350 SCAP SRCAP PKP2 HINT1 PARP10 TEDC1 IRS2 FAM219B KIF20A WDR74 FOSL2 PRKAA2 TSPYL4 REPIN1 PYM1 FRMD5 KIF18A TEX2 SHTN1
TSLIG3A HNRNPF DUSP14 GTF3C5 TMEM205 TOPORS THUMPD3 DCP1A VCF1 HSPA8 CRTC1 ANKRD17 SRSF5 HP1BP3 MRPL54 CFDP1 LRRC8E PTPMT1 FRMD8P1 TNS2 KMT2B SELENOS TRIP12 AATF ADPGK
DCTPP1 CBFB RUVBL2 HLTF DHX15 PSMG1 NACC1 POLR1C RPL37A ZC3H7B ARMC8 SDSL FKBP10 CTTNBP2NL BCL2L1 SF3B2 GPD2 CLASP2 MAEA NUP62 YJU2 UBE2E3 DMXL2 KHSRP UQCRFS1
RPL8 ZNF638 NSUN5 ESPL1 DTNA SHMT2 AURKA USP6 FBXO11 BPGM HIGD1A EWSR1 FRMD8 IQSEC1 GFM1 SF3B5 DUS3L ZDHHC20 NSMCE2 FLVCR1 SEC61G KNL1 BMAL1 HYAL2 CHCHD1
PPP5C SIPA1 PRR12 PSMC2 QRICH1 RBMS1 CHKB ZC3H4 SLC35E2B TMPPE KHDRBS1 SLX9 PPP1R18 MTA3 XXYLT1 DEGS1 RFC2 MEA1 IPO4 GPT2 SFPQ ATP5ME MRPL20 HMOX1 APOBEC3H
CPTP TPD52 SCRIB LRRC41 SLC7A6OS TFIP11 IRGQ PSMC5 CARD19 DCTN4 QSER1 RPS18 USP36 DKK1 EIF1 AGL CLMN TTC14 UHRF1 DHX8 PM20D2 UBQLN2 OTULIN EMD ST13P4
XIRP1 EIF6 CTU2 TMX3 CACUL1 BNIP1 EP400 ALKBH1 SRP14 TXNDC12 LARP4 NMNAT1 SSH1 XYLB TOMM34 SAMD1 DNAJC15 TAB1 TAF1B TTC33 SFXN2 TSLIG3B MYADM ORC1 SETDB1
SRSF10 CDC7 PINX1 PEX12 CHTF18 INTS3 ADH5 NMD3 SLC38A1 GULP1 MAK16 PKMYT1 ANKRD52 HLCS RABL3 GTSE1 RPL26 ZNF202 PGM3 RICTOR BLOC1S2 TUBA1B PTPRA EEF1D SVIP
POLR3F OGFR NUDCD2 ZNF277 PTDSS1 SRPRB PLK1 WASHC5 GINS2 XPC YEATS2 RBM10 MFF EMSY TOP1MT PAK4 FBXL17 CDC42SE2 DCXR RSBN1L CCNB1 PAWR EBAG9 PES1 BRAT1
ATAD2 ZNF22 KRR1 HMGCL RBM17 MRPL46 FECH TRAPPC11 PSMD9 KIDINS220 ATP5F1D WWC1 SRXN1 HAUS2 SUV39H2 SAFB PLCB2 NUP98 PPP4C NUDT2 WASHC4 LRRC8D ABHD11 RAI1 RIF1
CYCS TATDN2 ZNF280D TBC1D23 NCBP3 EBNA1BP2 SNF8 PIBF1 MZT2B ZBTB24 DDX5 NFKBIL1 AAK1 ACAT2 DLGAP5 NAPRT PDCD2 SPA17 OSGEP MRPS14 RPS19 PRELID1 SNRNP70 SPG21 BCAT1
SRA1 EXO1 MON1B MYD88 RBMS2 APOBEC3D SUZ12 ANAPC10 TLK1 TSR2 NAP1L1 TSC2 CISD3 EID2 GAK PDCD2L DDX42 DLST ILRUN TPST2 ZC3H18 ZCCHC8 USP32 CRYBG3 MLF2
STOM WDR59 BBX GLRX OGFOD1 MTHFD2 NDUFA13 ATP5MC1 PYCR1 NOL6 PPM1G CAVIN1 NISCH ARNT FCHSD2 LCMT1 DIMT1 RNF166 OARD1 AKT1S1 CYREN CDC20 RAB5C EXOSC6 PHB1
DECR1 RPP14 ENDOG PALM2AKAP2 FAM50A IGF1R ANKRD13A TRIM28 NKTR FPGS PHB2 TAOK2 RIPOR1 ETFA TOLLIP CCDC30 PNN SYNJ1 ALDH16A1 RBBP7 FUBP3 LRWD1 ACTR3B NOLC1 CUEDC2
POLR2K MYL6 DKC1 SMYD4 DUT PPIF PHAX MED22 SUCLG1 INTS4 MTO1 RNF2 RPL36 SCO1 MACO1 ASNS CCT3 ACTR5 ENOPH1 ZEB1 ESF1 GATAD2B EHHADH ATF6B RABAC1
SLC25A46 ABCB10 METTL14 ASL GPATCH1 EXOSC3 NUP155 ASS1 HSPA1B MORF4L1 TNS3 COX5A CHD2
